Organism: Danio rerio
Source: Gene Ontology annotations
Aspect: biological process
Evidence codes: IBA biological aspect of ancestor; IDA direct assay; IEA electronic annotation; IGI genetic interaction; IMP mutant phenotype; ISS sequence or structural similarity

Genes annotated directly (22):
- amer1 (APC membrane recruitment protein 1): involved in, ISS; IBA
- amer2 (APC membrane recruitment protein 2): involved in, IBA
- bcl9 (BCL9 transcription coactivator): acts upstream of or within, IMP (part of heart development) PMID:30366904
- btk (Bruton tyrosine kinase): acts upstream of or within, IGI with wnt8a, ZFIN:ZDB-MRPHLNO-090812-5 PMID:19471023; IGI with wnt8a, ZFIN:ZDB-MRPHLNO-090812-6 PMID:19471023
- ccnyl1 (cyclin Y like 1): involved in, IBA
- frmd8 (FERM domain containing 8): acts upstream of or within, IGI with wnt8a, ZFIN:ZDB-MRPHLNO-090812-3 PMID:19572019; IGI with wnt8a, ZFIN:ZDB-MRPHLNO-090812-4 PMID:19572019
- gpc3 (glypican 3): involved in, ISS
- hwa (huluwa): acts upstream of or within, IMP (part of axis specification) PMID:30467143
- jade1 (jade family PHD finger 1): acts upstream of or within, IGI with ZFIN:ZDB-MRPHLNO-110808-1, ZFIN:ZDB-MRPHLNO-120809-6 PMID:22654112
- lbx2 (ladybird homeobox 2): acts upstream of or within, IMP PMID:25371059
- lypd6 (LY6/PLAUR domain containing 6): acts upstream of or within, IMP (part of anterior/posterior pattern specification) PMID:23987510
- nipblb (NIPBL cohesin loading factor b): acts upstream of or within, IMP PMID:24136230
- nphp4 (nephronophthisis 4): acts upstream of or within, IGI with ZFIN:ZDB-MRPHLNO-110808-1, ZFIN:ZDB-MRPHLNO-120809-6 PMID:22654112
- ppp2r3a (protein phosphatase 2, regulatory subunit B'', alpha): involved in, IBA
- prdm5 (PR domain containing 5): acts upstream of or within, IMP PMID:19169355
- psen1 (presenilin 1): involved in, ISS
- pygo2 (pygopus homolog 2 (Drosophila)): acts upstream of or within, IGI with ZFIN:ZDB-GENO-200319-14 (part of heart development) PMID:30366904
- reck (reversion-inducing-cysteine-rich protein with kazal motifs): acts upstream of or within, IMP PMID:26657775 | involved in, IBA
- rnf14 (ring finger protein 14): acts upstream of or within, IDA PMID:23449499; IMP PMID:23449499 | involved in, IEA
- wif1 (wnt inhibitory factor 1): acts upstream of or within, IMP PMID:22008465
- wnt16 (wingless-type MMTV integration site family, member 16): acts upstream of or within, IMP PMID:33778326
- znf703 (zinc finger protein 703): involved in, ISS

Genes annotated directly: involved in, IEA (4):
nkd1 zmp:0000000524 LOC558876 gskip

Further genes annotated to more specific terms (67):
- adnpb (activity dependent neuroprotector homeobox b)
- apc
- apc2
- axin1 (axin 1)
- axin2 (axin 2 (conductin, axil))
- caprin2 (caprin family member 2)
- chd8 (chromodomain helicase DNA binding protein 8)
- csnk1da (casein kinase 1, delta a)
- csnk1db (casein kinase 1, delta b)
- csnk1g1 (casein kinase 1, gamma 1)
- csnk1g2a (casein kinase 1, gamma 2a)
- dab2 (DAB adaptor protein 2)
- dact1 (dishevelled binding antagonist of beta catenin 1)
- dact3a (dishevelled binding antagonist of beta catenin 3a)
- dact3b (dishevelled binding antagonist of beta catenin 3b)
- dkk1a
- draxina (dorsal inhibitory axon guidance protein a)
- draxinb (dorsal inhibitory axon guidance protein b)
- fam53b (family with sequence similarity 53 member B)
- fto (FTO alpha-ketoglutarate dependent dioxygenase)
- fzd5 (frizzled class receptor 5)
- gid8a (GID complex subunit 8 homolog a (S. cerevisiae))
- gid8b (GID complex subunit 8 homolog b (S. cerevisiae))
- gpc5c (glypican 5c)
- gsk3ba (glycogen synthase kinase 3 beta, genome duplicate a)
- gsk3bb (glycogen synthase kinase 3 beta, genome duplicate b)
- lgr4 (leucine rich repeat containing G protein-coupled receptor 4)
- lmbr1l (limb development membrane protein 1 like)
- LOC100500933 (LOC100500933)
- lzts2a (leucine zipper, putative tumor suppressor 2a)
- nkd2a
- nkd2b
- notum1a (notum, palmitoleoyl-protein carboxylesterase a)
- notum2 (notum pectinacetylesterase 2)
- nradd (neurotrophin receptor associated death domain)
- nrarpa (NOTCH regulated ankyrin repeat protein a)
- nrarpb (NOTCH regulated ankyrin repeat protein b)
- nup62l (nucleoporin 62 like)
- otud5a (OTU deubiquitinase 5a)
- otud5b (OTU deubiquitinase 5b)
- ppm1aa (protein phosphatase, Mg2+/Mn2+ dependent, 1Aa)
- ppm1ab (protein phosphatase, Mg2+/Mn2+ dependent, 1Ab)
- ppm1bb (protein phosphatase, Mg2+/Mn2+ dependent, 1Bb)
- rnf146 (ring finger protein 146)
- rnf25 (ring finger protein 25)
- rspo1 (R-spondin 1)
- rspo3 (R-spondin 3)
- sdhaf2 (succinate dehydrogenase complex assembly factor 2)
- si:ch211-204c21.1 (si:ch211-204c21.1)
- stk3 (serine/threonine kinase 3 (STE20 homolog, yeast))
- tcf7l1a (transcription factor 7 like 1a)
- tle3a (TLE family member 3, transcriptional corepressor a)
- tle3b (TLE family member 3, transcriptional corepressor b)
- tmem131l (transmembrane 131 like)
- tmem170b (transmembrane protein 170B)
- tmem198aa (transmembrane protein 198aa)
- tmem198ab (transmembrane protein 198ab)
- tmem88a (transmembrane protein 88 a)
- tmem88b (transmembrane protein 88 b)
- tnksb (tankyrase, TRF1-interacting ankyrin-related ADP-ribose polymerase b)
- tpbg1a (trophoblast glycoprotein 1a)
- tpbg1b (trophoblast glycoprotein 1b)
- vangl2 (VANGL planar cell polarity protein 2)
- wnt11f2 (wnt 11, family member 2)
- wnt8a (wingless-type MMTV integration site family, member 8a)
- znrf3 (zinc and ring finger 3)
- zranb1b (zinc finger, RAN-binding domain containing 1b)

GO term: regulation of canonical Wnt signaling pathway
Any process that modulates the rate, frequency, or extent of the Wnt signaling pathway through beta-catenin, the series of molecular signals initiated by binding of a Wnt protein to a frizzled family receptor on the surface of the target cell, followed by propagation of the signal via beta-catenin, and ending with a change in transcription of target genes.
Identifier: GO:0060828
Synonyms: regulation of canonical Wnt receptor signaling pathway; regulation of canonical Wnt receptor signalling pathway; regulation of canonical Wnt-activated signaling pathway; regulation of Wnt receptor signaling pathway through beta-catenin
Parent terms: is a regulation of Wnt signaling pathway
Regulates: regulates canonical Wnt signaling pathway
Child terms with annotated genes: negative regulation of canonical Wnt signaling pathway (48); positive regulation of canonical Wnt signaling pathway (31)
